# receptormediated

Organism: Homo sapiens
Source: Harmonizome dataset GeneRIF Biological Term Annotations
Set type: biological term
Association: gene-biological term associations from literature-supported statements describing functions of genes
Measurement: association by literature curation

Genes (297):
AQP9, PPT1, FOXP4, FAT1, GNAS, UBR5, CYP3A4, CACNA1C, CHRNA9, BCL10, MGMT, PRKACB, RHOA, IL4, JAGN1, THEMIS2, ANP32A, SRC, KNG1, DAB2, TRIM32, MRC1, NR3C2, MIR17, GRIA1,
ICOS, PROCR, FOXO1, TAC1, CASP8, TCL1A, FOXO3, BAG1, IGH, ZMIZ2, HIPK3, SKAP1, TNF, SAG, CDK1, P2RX1, SH2D3C, KCNA3, TRIM21, PTPRC, PRDM1, CXCL8, VDAC1, CDC42EP1, VAV2,
PA2G4, CABP1, TFR2, CTTN, GNA13, PTAFR, RHOB, GNAQ, TRPC6, TNFAIP3, PRKACG, IKBKG, F2RL1, GAB1, GLP1R, CD34, LDLR, ADCY3, CXCR3, HTR1A, CCL5, NR0B2, MED1, CLCN5, U2AF2,
PRKACA, MMP2, PDGFRB, SDC1, CCR5, THEMIS, NOD1, CNKSR1, TFRC, PTGER4, IGF1R, ATP6V1E1, IGF1, ESR1, PPP3CC, SH3BP2, APOM, SNW1, NPPA, PIAS3, APOB, DRD3, ADORA2B, IL33, TBXA2R,
CSH1, CD36, AFP, PRKCD, P2RY12, PLA2G2A, EDN1, GLB1, RGS2, GRIN2A, GDNF, SMYD3, CEBPB, AR, F7, DAG1, IL11, CCND1, EPS15, ESR2, F5, MYO18A, SORT1, P2RY1, BRAF,
SSTR2, AKAP12, STUB1, NR1I2, DTNBP1, B3GAT1, ADORA3, RET, NR2C2, GRB2, EDNRA, INS, CAV1, PTGIR, BAX, PIK3CA, DDX60, GFI1, DRD1, MUC5AC, HSP90AA1, SOD1, NOS3, ICAM1, CYP1A1,
NR1H3, FOXH1, NFKB1, PRNP, OPRM1, BMX, NR1H4, STAT3, TRPC3, STK11, NFE2L2, IGF2R, TLR4, AGTR1, IL6, PLCG1, ZAP70, AQP4, FHIT, FASLG, FAS, SLC9A3, IKZF1, CHRNA7, AGTR2,
KLK10, RFTN1, VSNL1, VAV1, KLF4, CYP2B6, MAP2K1, TP53, SOCS1, SELPLG, HTR3A, GATA3, TLX2, MAPK1, P2RX7, PEBP1, INPP5D, BDKRB2, PIAS4, CFLAR, DAPK3, ADORA1, TGM2, PITPNA, APP,
PNRC1, EPO, HTR4, SERPINA1, CD38, ADORA2A, PTK2, AQP1, MYOCD, ITGAM, AKAP5, P2RY6, EDNRB, NR1I3, CDK4, ANPEP, CARD11, TICAM2, HTT, SLC18A2, DRD2, IL2, CAMP, LMAN1L, EFNB1,
PIM1, FCGR3A, IL1R1, IRAK2, F13A1, GNA12, CACNA1I, CYP1B1, HIF1A, CCK, GHR, NCOA3, SULT1A3, EPB41L2, IFNG, GNAI2, IL17A, INSR, AMACR, AATF, ARNT, PLSCR1, PECAM1, AHR, CNR1,
DDIT3, IL1B, NOD2, GNA11, EPOR, PTGER2, PDCD1, ADRA2B, NCOR2, FADD, PLA2G10, LAX1, SYK, APOC1, TNFSF10, JAK2, CHRM1, AKT1, PIK3CG, MAPK8, CYP24A1, TGFB1, CTNNB1, CASP10, EGFR,
DAO, P2RY2, TACR1, MMP9, NOTCH1, GSK3B, NF2, CTSB, FMR1, MAPT, TLR2, CTSD, GRIA2, CACNA1D, LATS2, HDAC7, FOXP3, PTGES3, HMGA1, LRP6, VDR, PGR
